# UGAAAUU

Organism: Arabidopsis thaliana
Source: miEAA, miRBase Seed family mature

microRNAs (1):
- ath-miR4243
